Organism: Homo sapiens
Source: Probes & Drugs

Targets (6):
- PDE4D (phosphodiesterase 4D): biochemical pActivity 4.62
- HRH1 (histamine receptor H1): biochemical pActivity 4.89
- ACHE (acetylcholinesterase (Yt blood group)): activator, inhibitor; biochemical pActivity 4.55; drug target
- BCHE (butyrylcholinesterase): activator
- KDM4E (lysine demethylase 4E): biochemical pActivity 4.75
- TSHR (thyroid stimulating hormone receptor): biochemical pActivity 6.2

Compound: PRALIDOXIME
